# Plasmablast like cell, Nose

Organism: Homo sapiens
Source: CellMarker 2.0
Tissue: Nose
Condition: normal

Marker genes (2):
- CD38 (CD38 molecule): experiment (PMID 34253636)
- CD19 (CD19 molecule): experiment (PMID 34253636)

Papers: PD-1 + CXCR5 - CD4 + Th-CXCL13 cell subset drives B cells into tertiary lymphoid structures of nasopharyngeal carcinoma. Journal for immunotherapy of cancer 2021 (PMID 34253636)
